XBP1 (X-box binding protein 1)
Homo sapiens, ChEA3 tissue library, pancreas

Content: genes co-expressed with the factor in samples of this tissue

Co-expressed genes (300):
ARFGAP3, LMBRD1, SCARB2, ENPP4, CLDN12, TMED10, ZDHHC2, C6orf89, MGAT4A, FBXO3, CYB561D1, ALG2, PPP2CB, EDEM3, BMI1, SPRYD3, RRAGA, CD59, CCDC47, CPNE3, AF186192.5, SARAF, HOOK1, RP11-554D14.2, SSR1,
WLS, ERLEC1, TAPT1, MEGF9, TM9SF2, UGDH, KLHL9, TXNDC11, TTC39A, GOLPH3, PAM, MTMR6, NDFIP1, SEC22B, MAP7, NUDT9, NUDT12, CREBL2, DUSP3, FAAH2, FAM47E-STBD1, SH3GL2, ENPP5, CLCN3, TRAM1,
CPE, TMEM263, TUSC3, WI2-1896O14.1, KLHDC10, MYO5B, NECAP1, TMEM167B, ATP6V1B2, SUSD6, HSD17B4, NR3C2, UFL1, RAB1A, GNG12, EXD2, ANXA7, BSPRY, FBXO21, ITFG1, ARL1, DUSP16, AMIGO1, MFSD6L, SCOC,
DNAJB9, TMX4, USO1, DNAJC3, NAP1L2, GPR27, NR3C1, RANBP6, LMBRD2, UBL3, DCTN4, RAB14, TUNAR, TMED2, PGRMC2, KIDINS220, RCBTB1, VWA5A, EPB41L4B, ARFIP1, IFNAR1, GSR, SCGN, GLIS3, TMED7,
GLS2, SEC23B, ZFAND5, SMAD4, SLC39A6, CPD, NSF, AKR1C1, OCIAD1, CERK, TMBIM6, SYBU, ZMYND11, ARL8B, PRRC1, PJA2, CDC50B, EFR3A, TRIQK, ABHD5, MAP6, CDC50A, BMP5, PAPSS2, CPO,
AHCYL1, SYT4, LMAN1, GCG, ATRN, INA, GRSF1, SNAP91, LURAP1L, NRCAM, TVP23B, PPP3CB, CASD1, SURF4, NFIL3, FNDC3A, RFK, MYO1D, HGD, MMUT, CYP2U1, ZNF24, SEL1L, DENND11, KCNK3,
TSPAN3, IFNGR1, HNRNPH2, SMPD1, NAP1L5, PPP1CB, GSTA7P, TSPAN12, SLC39A14, AFTPH, HADH, AKR1C3, SEC11C, CNOT7, TPRG1L, ZNF252P, NPTN, NECTIN3, TDP2, ABCD3, MICU2, GALNT3, SLC7A2, ENSA, SYT13,
RAB18, CSDE1, IFT46, UGT2A3, HCFC2, GFPT1, ERP44, TSPYL5, ABHD2, PARM1, SCAMP1, RNF13, GABRB3, NAP1L3, ZHX1, SEC31A, GIPC2, RP11-554D14.4, SORT1, MYO1B, SUCO, CHGB, C2CD4A, SLC27A6, REG1B,
FBXL5, TSPAN13, SELENOF, SETD7, SND1, CYP39A1, AKR1C2, PGBD5, MORF4L1, RPRD1A, PPM1E, TOM1L1, EGLN1, KLHL2, SLC2A13, PREPL, TM9SF3, ATP6AP2, RBM47, KIF3B, LAMP2, LIG4, RETREG1, VPS37A, SLC25A46,
CYP7B1, CMTM4, USP38, NUCB2, ACVR1, CTNNA2, SARS1, CAPN13, HMGCLL1, SMIM14, FEM1B, SEL1L3, GOLPH3L, SCAMP5, SOCS5, RDH11, SLC39A9, AKAIN1, TBC1D9, MAN1A1, UBXN4, FAM174B, NBEA, TPD52, RNF185,
FNIP2, ARMCX2, OLFM1, CTSL, TEX2, SRPRA, AL022345.7, PCSK1, ZFYVE9, HDHD2, CD46, DNAJC6, RAB39B, SLC6A17, IGSF11, ALDH9A1, IL6ST, SGCB, FYCO1, PPP4R3B, GPR158, RAB3GAP1, ANO5, SPINK1, LRP11,
SYT11, SRXN1, ETNK1, FBXO8, DIRAS2, RP5-1028K7.3, SIK2, APH1B, CNTN5, RNF6, GAD2, ANKRD34C, SLC46A3, GSTA1, APPBP2, MAP9, CCPG1, CHMP1B, RNF180, AK3, EFL1, KIFAP3, GABRG2, ANXA5, PTPN3
